microRNA set: mir-7676
Species: Mus musculus
Database: miEAA, miRBase Family precursor

microRNAs (2):
mmu-mir-7676-1, mmu-mir-7676-2
